Organism: Homo sapiens
Source: GenCC gene-disease validity submissions

Genes (1):
- HHAT (hedgehog acyltransferase): strong (autosomal recessive, Labcorp Genetics (formerly Invitae)) PMID:15578577 PMID:24784881; supportive (autosomal recessive, Orphanet) PMID:24784881; strong (autosomal recessive, PanelApp Australia) PMID:24784881 PMID:30912300

Disease: chondrodysplasia-pseudohermaphroditism syndrome
Identifier: MONDO:0010814
